Organism: Mus musculus
Source: Gene Ontology annotations
Aspect: biological process
Evidence codes: IEA electronic annotation; IGI genetic interaction; IMP mutant phenotype

Genes annotated directly (3):
- Cited2 (Cbp/p300-interacting transactivator, with Glu/Asp-rich carboxy-terminal domain, 2): acts upstream of or within, IMP (occurs in embryo) PMID:11694877
- Mapk1 (mitogen-activated protein kinase 1): acts upstream of or within, IGI with Mapk3 PMID:18952847 | involved in, IEA
- Mapk3 (mitogen-activated protein kinase 3): acts upstream of or within, IGI with Mapk1 PMID:18952847 | involved in, IEA

Further genes annotated to more specific terms (11):
Cdc42, Dicer1, Edn1, Ednra, Folr1, Hand2, Hes1, Jag1, Mir452, Pitx2, Twist1

GO term: cardiac neural crest cell development involved in heart development
The process aimed at the progression of a cardiac neural crest cell over time, from initial commitment of the cell to its specific fate, to the fully functional differentiated cell that contributes to the development of the heart.
Identifier: GO:0061308
Parent terms: is a neural crest cell development; part of cardiac neural crest cell differentiation involved in heart development
Child terms with annotated genes: neural crest cell migration involved in heart formation (1); cardiac neural crest cell development involved in outflow tract morphogenesis (11)
